# hsa-miR-4696

Organism: Homo sapiens
Source: Harmonizome dataset TargetScan Predicted Nonconserved microRNA Targets
Set type: microRNA
Association: target gene-microRNA associations predicted using nonconserved miRNA seed sequences
Measurement: association by computational motif search

Genes (341):
AP3M2, JADE3, CRHR2, ENPEP, TTR, SUPT20H, PRR15L, SPMIP2, C5orf22, PRPF18, ARL1, SSR3, RIOK2, GPATCH2L, NUS1, TRMT61B, TMEM53, TCP10L2, RRM2, COG3, CNOT8, TRIM13, EXOC5, FBXO22, TMEM221,
EMSY, FBP2, EEF1AKMT3, PSMC3IP, ENPP6, ATG2B, GNAI1, ATP11AUN, TPMT, KCNJ13, SERTAD3, G3BP1, TOMM70, MTG1, WSB2, PLP1, C1D, SRR, TFB2M, GABRB1, TAGAP, TMEM183A, DHODH, DMD, SLFN11,
C10orf67, CTAGE1, TPCN2, ANO5, HK1, NAGS, ZNF416, AMPD2, CYP24A1, SUCLG1, KCNS1, SH3RF1, SLC30A8, TRAM2, CACNA2D4, HUS1, HEY2, ZSCAN4, RAB2A, LIX1, NAPEPLD, SNAP29, OTULIN, POLR3G, MAMDC2,
PDLIM2, MYRIP, TBXA2R, UTP14C, TRH, DNAJC15, CCSER2, THSD7B, ZCCHC18, GRHL1, IMPG2, PTTG1IP, PRR18, SPPL2B, UQCRQ, RASL12, IPO5, ACSM2A, MRPL52, CXCL3, INTS9, ZNF567, MSRB3, POLR1B, MAGEA8,
C4orf33, STPG4, THAP1, ACSL4, NUP98, TMPRSS3, NPY1R, YIPF3, GBP3, FBXO9, AP3M1, ATRX, INPPL1, CLEC2D, PPHLN1, NCAPH2, OLFML2B, SLC38A4, MTMR11, IGSF8, PRPSAP1, RAG1, BEND6, SHCBP1, RAPGEFL1,
NUMBL, EMC10, ZFY, CCDC190, FCMR, LVRN, NF2, TIMP3, SLC25A18, ERVFRD-1, KLHL32, TEK, VSIG10L, CDK1, ADAP2, SLC34A1, ZNF326, SLC25A12, PCOLCE2, GPATCH4, SCGB1D2, FSHR, ZNF541, SNRPA1, ACSM2B,
POLK, CHST15, EHBP1, LIG3, EXOC8, CSN1S1, YAF2, EPX, IL16, MTMR10, MUC15, MAX, ZNF22-AS1, GPR180, KIAA0319, ARMCX5-GPRASP2, GPRASP2, TMEM132D, TRDMT1, GCNT2, MRPS16, CLDN15, RGPD1, STEEP1, LDLRAP1,
AADACL4, FREM2, GALT, SLC10A7, FKRP, CENPN, ZFX, PEPD, KDM3B, SH3BP2, BMI1, AGT, HAVCR2, KDM4C, ID4, TNFSF11, PPP2R2A, OAS2, CCR5, TRIM37, EDEM1, MYO16, TMOD2, COMMD3-BMI1, ZNF493,
SH3GLB1, KCNJ16, TYR, WDR55, TMEM218, GCM1, MANSC1, RFX5, ANKRD46, VSIG10, TSPEAR, GAGE2C, SLC25A16, BTN1A1, APOL1, SCGB1D1, RPRD2, TMEM107, USP33, SYTL4, DDX10, RNF183, GAGE12D, THRB, STX12,
XRCC2, ANO9, ARHGAP44, TMEM14EP, ARL13B, PACSIN2, SPC24, PIGW, MRPL23, SNX20, CNNM4, ELOA, TMX4, KCTD14, SRD5A1, ASTN2, USP32, KRTAP25-1, LRP2, TACR2, RPS24, CBX2, RARB, ARHGEF33, AQP2,
RTF1, KCNAB1, CFH, VRK1, PRLHR, C16orf86, TTPAL, RETREG1, OLIG1, SERPINE2, CD302, CISD2, KCNH1, LY75-CD302, AQP4, PDE7B, INTS11, CTDSPL2, RIMS1, SLC35E2A, POPDC3, QRSL1, TRIM39, NEIL1, FAM135B,
KDELR2, PPP6R3, ARID4B, FRG2, FAM234B, PPT1, HUNK, CD93, DPYD, ABCF1, LILRA6, MTFR1L, MOB4, ERLIN2, NOD1, TRAPPC8, STRADA, FRG2C, KIAA1191, RBM8A, SLC30A5, ARL3, HNRNPA3, IDI1, CALU,
OPRM1, DDA1, PRDM7, EIF2B2, C1orf52, LILRA5, LCE1E, HSPE1-MOB4, ORC4, RSBN1, LAGE3, NUP153, ARPC5, PM20D1, SHOX, RFPL4B, ZNF804A, SLC22A5, BEST3, BLTP3A, NLRC3, ARHGEF10, ITPRIP, GTF2IRD2B, AHCYL1,
RABEP1, CERS6, DPP8, RAC1, CNOT11, KLK2, GDAP2, STARD7, MAGOHB, RASGRP4, TMEM184C, ACTG1, GTF2IRD2, DNAJC14, CNKSR3, RTN4

Link: http://www.targetscan.org/cgi-bin/targetscan/vert_70/targetscan.cgi?mirg=hsa-miR-4696
